Organism: Gallus gallus
Source: Gene Ontology annotations
Aspect: biological process
Evidence codes: IBA biological aspect of ancestor; IEA electronic annotation

Genes annotated directly (2):
- HSPD1 (heat shock protein family D (Hsp60) member 1): involved in, IEA
- SDF2 (stromal cell derived factor 2): involved in, IEA

Genes annotated directly: involved in, IBA (9):
- CRYAA (crystallin alpha A)
- CRYAB (crystallin alpha B)
- HSPA13 (heat shock protein family A (Hsp70) member 13)
- HSPA14 (heat shock protein family A (Hsp70) member 14)
- HSPA5 (heat shock 70kDa protein 5 (glucose-regulated protein, 78kDa))
- HSPA9 (heat shock protein family A (Hsp70) member 9)
- HSPB1 (heat shock protein family B (small) member 1)
- HSPB2 (heat shock protein family B (small) member 2)
- LOC425431 (dnaJ homolog subfamily A member 1-like)

Genes annotated directly: involved in, IBA; IEA (4):
- DNAJA4 (DnaJ heat shock protein family (Hsp40) member A4)
- DNAJB2 (DnaJ heat shock protein family (Hsp40) member B2)
- HSPA2 (heat shock protein family A (Hsp70) member 2)
- HSPA8 (heat shock protein family A (Hsp70) member 8)

GO term: protein refolding
The process carried out by a cell that restores the biological activity of an unfolded or misfolded protein, using helper proteins such as chaperones.
Identifier: GO:0042026
Parent terms: is a protein folding
